GO term: U12 snRNA binding
Species: Danio rerio
Database: Gene Ontology annotations
Description: Binding to a U12 small nuclear RNA (U12 snRNA).
Identifier: GO:0030626
Parent terms: is a snRNA binding
Aspect: molecular function
Evidence codes: IBA biological aspect of ancestor

Genes annotated directly (1):
- rnpc3 (RNA-binding region (RNP1, RRM) containing 3): enables, IBA
